magnesium ion homeostasis
Caenorhabditis elegans, Gene Ontology annotations

Any process involved in the maintenance of an internal steady state of magnesium ions within an organism or cell.

Identifier: GO:0010960
Parent terms: is a monoatomic cation homeostasis; is a inorganic ion homeostasis
Aspect: biological process
Evidence codes: IBA biological aspect of ancestor; IEA electronic annotation; IGI genetic interaction

Genes annotated directly (5):
- cnnm-2 (Metal transporter cnnm-2): involved in, IEA; IBA
- cnnm-1 (Metal transporter cnnm-1): involved in, IGI with cnnm-3 PMID:27564576; IEA; IBA
- cnnm-4 (Metal transporter cnnm-4): involved in, IEA; IBA
- cnnm-5 (Metal transporter cnnm-5): involved in, IEA
- cnnm-3 (Metal transporter cnnm-3): involved in, IGI with cnnm-1 PMID:27564576; IEA; IBA
